Organism: Homo sapiens
Source: Enrichr library DGIdb Drug Targets 2024
Set type: protein targets of a drug or compound
Resource: https://dgidb.org/

Genes (13):
- BLM (BLM RecQ like helicase)
- DUSP1 (dual specificity phosphatase 1)
- RRM1 (ribonucleotide reductase catalytic subunit M1)
- RRM2B (ribonucleotide reductase regulatory TP53 inducible subunit M2B)
- DNMT1 (DNA methyltransferase 1)
- RRM2 (ribonucleotide reductase regulatory subunit M2)
- HRAS (HRas proto-oncogene, GTPase)
- DNTT (DNA nucleotidylexotransferase)
- PTH (parathyroid hormone)
- EIF4E (eukaryotic translation initiation factor 4E)
- CYP3A4 (cytochrome P450 family 3 subfamily A member 4)
- CP (ceruloplasmin)
- ABL1 (ABL proto-oncogene 1, non-receptor tyrosine kinase)

Gene set: HYDROXYUREA
